Organism: Homo sapiens
Source: Harmonizome dataset Pathway Commons Protein-Protein Interactions
Set type: interacting protein
Association: protein-protein associations from low-throughput or high-throughput protein-protein interaction data
Measurement: association by data aggregation

Genes (838):
A1CF ACACA ACIN1 ACLY ACTA1 ACTB ACTBL2 ACTC1 ACTG2 ADD1 ADD3 AFDN AGO1 AGO3 AHCYL1 AIMP1 AIMP2 AKAP17A ALYREF ANP32A ANP32B ANXA2 AP2A1 AP2A2 AP2B1
AP2M1 AP3B1 AP3B2 AP3D1 AP3M1 AP3S1 API5 APLP1 ARHGAP17 ARHGAP21 ARHGAP32 ARHGEF11 ARHGEF12 ARHGEF2 ARHGEF6 ARK2N ARNT ARPC5 ARPC5L ARR3 ARRB1 ARRB2 ASCC2 ASCC3 ASF1A
ASF1B ASPH ATAD3A ATIC ATP5F1A ATP5F1B ATP6V1F ATR AUH BACH2 BCLAF1 BOLA2 BSN BUD23 BYSL C19orf53 C1orf35 C1QBP CADM1 CALD1 CALM1 CAMK2D CAPN1 CAPRIN1 CAPZA1
CAPZA2 CAPZB CBX3 CCT6A CD2BP2 CDC37 CDC5L CDK1 CDK13 CDK3 CDK4 CDK7 CELF2 CENPF CFL1 CHCHD1 CHCHD2 CHUK CIRBP CKAP4 CLIC1 CLNS1A CLTA CLTB CLTC
CMAS CNBP CNGA3 COBLL1 COPRS CORO1B CPA1 CPNE1 CPNE8 CPSF1 CPSF2 CPSF3 CPSF6 CPSF7 CSDE1 CSN2 CSNK1A1 CSNK1A1L CSNK2A1 CSNK2A2 CSNK2B CTNNA1 CTNND1 CTPS1 CTTN
CUL3 CUL5 CWC22 CWC27 DAP3 DARS1 DAZAP1 DBN1 DBR1 DCAF1 DCD DDA1 DDB1 DDX1 DDX17 DDX18 DDX21 DDX23 DDX24 DDX39B DDX3X DDX3Y DDX42 DDX5 DDX54
DDX55 DDX6 DECR1 DFFA DGKE DGKG DGKH DGKZ DHRS2 DHX15 DHX16 DHX38 DHX57 DHX9 DIS3 DKC1 DMD DNAH3 DNAJC9 DNM1 DPY30 DRG1 DTYMK DUS3L DYNC1H1
DYNLL1 EEF1A1 EEF1A2 EEF2 EFTUD2 EHHADH EIF2AK4 EIF2B2 EIF2B4 EIF2S1 EIF2S2 EIF2S3 EIF3A EIF3B EIF3C EIF3CL EIF3D EIF3E EIF3F EIF3H EIF3I EIF3L EIF3M EIF4B EIF4EBP3
EIF4G1 EIF4H ELAVL1 EMD EMG1 EML4 ENY2 EP300 EPB41 EPB41L1 EPB41L2 EPB41L3 EPRS1 ERH ERI1 EWSR1 EXOSC4 EXOSC6 FAF1 FAM151B FASN FASTKD2 FBL FBXL7 FEN1
FIP1L1 FLNA FMR1 FN1 FNTA FUBP1 FUS FXR1 G3BP1 G3BP2 GAPDH GAR1 GEMIN5 GID8 GPATCH8 GPC4 GSN GTF2B GTF2E2 GTF2I GTF3C3 GTPBP4 GUF1 H1-0 H1-1
H1-10 H1-2 H1-3 H1-4 H2AC13 H2AC21 H2AJ H2AX H2BC15 H2BC17 H2BC21 H3-3A H4C6 HADHA HADHB HBA2 HDAC2 HDGF HDLBP HEXIM1 HEXIM2 HKDC1 HMGB1 HMGB2 HMGB3
HNF4A HNRNPA0 HNRNPA1 HNRNPA2B1 HNRNPA3 HNRNPAB HNRNPC HNRNPD HNRNPDL HNRNPF HNRNPH1 HNRNPH2 HNRNPH3 HNRNPK HNRNPL HNRNPLL HNRNPM HNRNPR HNRNPU HNRNPUL2 HSP90AA1 HSP90AB1 HSPA12A HSPA1B HSPA1L
HSPA5 HSPA6 HSPA7 HSPA8 HSPA9 HTATSF1 IGF2BP1 IGF2BP2 IGF2BP3 IK ILF2 ILF3 INA ITCH KANK1 KARS1 KCNAB1 KCNAB2 KCTD3 KDM1A KHDRBS1 KHSRP KIF20A KIF26A KIF2A
KIF2C KIF3A KPNA2 KPNB1 KTN1 LAD1 LARP1 LARP4B LBR LDHA LEO1 LIG3 LIMA1 LMNA LMNB1 LRP11 LRP1B LRP4 LRPPRC LRRC59 LRRK2 LSM1 LSM14A LSM14B LSM2
LSM3 LSM6 LSM7 LUC7L LUC7L2 LYAR LYZ MAMDC2 MAP1B MAP3K1 MAP3K14 MAP3K7 MAP4 MAPK1 MARCKS MARCKSL1 MARS1 MATR3 MCM3 MCM5 MICU1 MKI67 MLLT3 MOB1A MOGS
MPG MPHOSPH10 MPO MPRIP MRM3 MRPL12 MRPL17 MRPS22 MRPS23 MRPS28 MRPS35 MSH2 MSH6 MTDH MTREX MYH1 MYH10 MYH9 MYL12A MYL12B MYL6 MYO1C MYOCD NAA10 NAA38
NAF1 NAP1L1 NAP1L4 NARS1 NASP NDUFS1 NELFB NF2 NFATC2IP NKTR NMT1 NOA1 NOB1 NOC3L NOLC1 NONO NOP10 NOP16 NOP56 NOP9 NPLOC4 NPM1 NQO2 NSUN2 NUBP2
NUCLEOLIN NUDT16 NUDT21 NUMA1 NUP153 NUP50 NUP62 NXF1 OBSL1 OSBP P4HB PA2G4 PABPC1 PABPC3 PABPC4 PABPN1 PAK5 PARP1 PARVA PBXIP1 PCBP1 PCBP2 PCMT1 PDE4D PDF
PECR PEG10 PEG3 PES1 PFKFB3 PGGT1B PHKA2 PIK3C2A PIK3R2 PIP4K2A PIP4K2B PIP4K2C PKM PLA1A PLA2G12A PLK1 PML PNN PNO1 POLD1 POLD2 POLD3 POLDIP2 POLR1A POLR1B
POLR1C POLR1E POLR1F POLR1G POLR2C POLR2E POLR2H POLR3A POLRMT POP1 POP5 POTEKP PPIA PPM1A PPM1B PPP1CA PPP1CB PPP1CC PPP1R12A PPP2R1A PRKDC PRMT1 PRMT5 PRP4K PRPF19
PRPF3 PRPF31 PRPF4 PRPF6 PRPF8 PRRC2A PSMA1 PSPC1 PTBP1 PTBP3 PTCH2 PUF60 PUS1 PUS7 QARS RAB11FIP5 RAB1A RACK1 RAMAC RANBP1 RANBP2 RANBP9 RANGAP1 RARS1 RASAL3
RBBP4 RBBP6 RBBP7 RBFA RBM10 RBM12 RBM14 RBM15 RBM19 RBM27 RBM3 RBM39 RBM42 RBMX RECQL RFC1 RFC2 RFC4 RGS3 RIF1 RNMT RNPS1 ROCK1 RPA1 RPL10
RPL10A RPL11 RPL12 RPL14 RPL15 RPL17 RPL18 RPL18A RPL19 RPL21 RPL22 RPL22L1 RPL23 RPL23A RPL24 RPL26 RPL26L1 RPL27 RPL27A RPL28 RPL29 RPL3 RPL30 RPL31 RPL32
RPL35 RPL35A RPL36 RPL36A RPL37 RPL38 RPL4 RPL5 RPL6 RPL7 RPL7A RPL8 RPLP0 RPLP1 RPLP2 RPN2 RPP30 RPS10 RPS11 RPS12 RPS13 RPS14 RPS15 RPS15A RPS16
RPS17 RPS18 RPS19 RPS2 RPS20 RPS23 RPS24 RPS25 RPS26 RPS27 RPS27L RPS28 RPS29 RPS3 RPS3A RPS4X RPS4Y2 RPS5 RPS6 RPS7 RPS8 RPS9 RPSA RRP12 RRP8
RSL1D1 RTCA RTCB RTRAF RUVBL2 S100A8 S100A9 SAFB SAFB2 SAG SAP18 SART1 SART3 SCAF11 SCML1 SCOC SCYL2 SDAD1 SDC3 SDHA SERBP1 SET SETD1A SF3A3 SF3B1
SF3B2 SF3B3 SFPQ SGPL1 SKIC3 SKIC8 SLC25A4 SLIRP SMAD6 SMARCC1 SMN2 SMU1 SMURF1 SMURF2 SND1 SNRNP200 SNRNP27 SNRNP40 SNRNP70 SNRPA1 SNRPB SNRPB2 SNRPD1 SNRPD2 SNRPD3
SPATS2L SPIN1 SPIN3 SPINDOC SPTAN1 SPTBN1 SREK1 SRP14 SRP9 SRPK1 SRPK2 SRPK3 SRRM1 SRRM2 SRRT SRSF1 SRSF10 SRSF11 SRSF2 SRSF3 SRSF4 SRSF5 SRSF6 SRSF7 SRSF9
SRXN1 SSB SSBP1 SSRP1 STAM STAT1 STK38 STK38L STRAP STXBP5 SUB1 SULT1A1 SUPT16H SUPT4H1 SUPT5H SWAP70 SYNCRIP TAB1 TAF1 TAF15 TAF2 TARDBP TBC1D17 TBL2 TCEAL1
TCOF1 TFAM TFPI THRAP3 TIA1 TIAL1 TICAM2 TMED1 TMED10 TMED2 TMED7 TMED9 TMEM214 TMOD3 TMPO TNRC6B TP53 TP53BP1 TPM4 TPR TRA2B TRIM11 TRIM25 TRIM28 TRMT10C
TRMT112 TRMT2A TRMT6 TRMT61A TRPV4 TSLIG2 TSLIG3A TSLIG3B TSN TSR1 TSR2 TTC1 TTC9C TTLL12 TTN TUBA1A TUBA1C TUBA3C TUBA4A TUBA8 TUBB TUBB2A TUBB3 TUBB4A TUBB4B
TXNL4A TYMS U2AF1 U2AF2 UBA52 UBAP2L UBB UBC UBE2B UBE2C UBE2O UBE2V2 UBE4B UBL7 UBQLN1 UBQLN2 UBR4 UBR5 UBXN7 UCHL3 UNK USP10 USP11 USP24 USP34
USP39 USP7 USP9X VANGL1 VCP VIM VPS35 WDR26 WDR5 WDR6 WDR77 WEE1 WWP1 WWP2 XRCC1 XRCC5 XRCC6 XRN2 YBEY YBX1 YBX3 YES1 YTHDF2 YWHAB YWHAE
YWHAG YWHAH YWHAQ YWHAZ YY1 ZC3H15 ZC3H18 ZC3H4 ZFP91 ZNF644 ZNF787 ZNRD2 ZYX

Set: ZRANB2
zinc finger, RAN-binding domain containing 2.  (NCBI Entrez Gene Database, 9406)
Link: http://www.ncbi.nlm.nih.gov/gene/9406
